Organism: Homo sapiens
Source: Harmonizome
curated annotations of genes with biological processes

LHX1, OXSR1 (renal vesicle development)
VANGL2 (cell migration involved in kidney development; The orderly movement of a cell from one site to another that will contribute to the progression of the kidney over time, from its formation to the mature organ. (Gene Ontology, GO_0035787))
EMP2, F2R, F2RL1, GAS6, PDGFB, PTPRO (regulation of glomerular filtration; Any process that modulates the frequency, rate or extent of glomerular filtration. Glomerular filtration is the process in which blood is filtered by the glomerulus into the renal tubule. (Gene Ontology, GO_0003093))
GRK2 (regulation of relaxation of smooth muscle)
IL6ST, LIFR, OSM, OSMR (oncostatin-M-mediated signaling pathway; A series of molecular signals initiated by the binding of oncostatin-M (OSM) to a receptor on the surface of a cell, and ending with regulation of a downstream cellular process, e.g. transcription. OSM can signal via at least two different receptors (a specific receptor and a LIF receptor) to activate different downstream signal transduction pathways. (Gene Ontology, GO_0038165))
RHEX, EPO, KIT (erythropoietin-mediated signaling pathway; A series of molecular signals initiated by the binding of erythropoietin (EPO) to the erythropoietin receptor (EPO-R) on the surface of a cell, and ending with regulation of a downstream cellular process, e.g. transcription. (Gene Ontology, GO_0038162))
DAXX, HNRNPA1, HSF1, MAPK13, ZC3H12A (cellular response to sodium arsenite)
PSAT1 (pyridoxine metabolic process; The chemical reactions and pathways involving pyridoxine, 2-methyl-3-hydroxy-4,5-bis(hydroxymethyl)pyridine, one of the vitamin B6 compounds. Pyridoxal, pyridoxamine and pyridoxine are collectively known as vitamin B6, and are efficiently converted to the biologically active form of vitamin B6, pyridoxal phosphate. (Gene Ontology, GO_0008614))
BOLA3, GLRX5, ISCA2, LTO1, YAE1 (protein maturation by [4Fe-4S] cluster transfer)
SLC30A1 (zinc export across plasma membrane)
GON7, OSGEP, OSGEPL1, TPRKB, YRDC (tRNA threonylcarbamoyladenosine modification)
SLC36A4, SLC38A2, SLC6A20 (L-proline import across plasma membrane)
CBS, DCTPP1, GLRX2, NUDT1, NUDT15 (DNA protection; Any process in which DNA is protected from damage by, for example, oxidative stress. (Gene Ontology, GO_0042262))
APOD (negative regulation of lipoprotein oxidation; Any process that stops, prevents, or reduces the frequency, rate or extent of lipoprotein oxidation. (Gene Ontology, GO_0034443))
SLC5A8 (acetate transport)
TAPT1, TMEM119 (positive regulation of bone development; Any process that activates or increases the frequency, rate or extent of bone development. (Gene Ontology, GO_1903012))
GPLD1 (cellular response to triglyceride; Any process that results in a change in state or activity of a cell (in terms of movement, secretion, enzyme production, gene expression, etc.) as a result of a triglyceride stimulus. (Gene Ontology, GO_0071401))
RPE65 (xanthophyll biosynthetic process)
F2RL1, STX4 (positive regulation of eosinophil activation; Any process that activates or increases the frequency, rate or extent of eosinophil activation. (Gene Ontology, GO_1902568))
APOC1 (negative regulation of phosphatidylcholine catabolic process; Any process that decreases the rate, frequency or extent of phosphatidylcholine catabolism. Phosphatidylcholine catabolic processes are the chemical reactions and pathways resulting in the breakdown of phosphatidylcholines, any of a class of glycerophospholipids in which the phosphatidyl group is esterified to the hydroxyl group of choline. (Gene Ontology, GO_0010900))
HERC5, ISG15, UBA7, UBE2E1, UBE2E2, UBE2L6 (ISG15-protein conjugation; The covalent addition to a protein of ISG15, a ubiquitin-like protein. (Gene Ontology, GO_0032020))
AGER, CCR2, CD47, PLCB1 (regulation of monocyte extravasation; Any process that modulates the frequency, rate or extent of monocyte extravasation. (Gene Ontology, GO_2000437))
ENTPD7 (pyrimidine ribonucleoside triphosphate catabolic process)
GCC2, TBC1D14 (recycling endosome to Golgi transport; The directed movement of substances from recycling endosomes to the Golgi. (Gene Ontology, GO_0071955))
PHACTR4, SOX11 (closure of optic fissure; The closure of the temporary ventral gap in the optic cup that contributes to its shaping. (Gene Ontology, GO_0061386))
PNPO, PSAT1 (vitamin B6 biosynthetic process; The chemical reactions and pathways resulting in the formation of any of the vitamin B6 compounds; pyridoxal, pyridoxamine and pyridoxine and the active form, pyridoxal phosphate. (Gene Ontology, GO_0042819))
SLC45A2, SLC45A3, SLC45A4 (disaccharide transport)
ATAD1, ATP13A1 (extraction of mislocalized protein from membrane)
PRAP1 (positive regulation of intestinal absorption)
UPP1, UPP2 (pyrimidine ribonucleoside catabolic process; The chemical reactions and pathways resulting in the breakdown of any ribonucleoside, a nucleoside in which a pyrimidine base is linked to a ribose (beta-D-ribofuranose) molecule. (Gene Ontology, GO_0046133))

Collection: GO Biological Process Annotations 2023
